# MP_ABNORMAL_SYMPATHETIC_NERVOUS_SYSTEM_PHYSIOLOGY

Organism: Mus musculus
Source: MSigDB 2026.2.Mm, Mammalian Phenotype Ontology

any functional anomaly of the part of the autonomic nervous system that innervates smooth muscle, cardiac muscle and glands and mediates the body's response to stressful situations

Members (26):
Cela2a, Ntrk1, Ren1, Prkaa2, Edn1, Avpr1a, Ffar3, Ache, Drd5, Maged1, Tnnc1, Acvrl1, Cacna1b, Calca, Mecp2, Agtr2, Oxt, Lep, Vav3, Gpsm1, Cyp19a1, Pirt, Akap10, Arl6, Adra1b,
Fgf2

Exact source: MP:0004183
